intermediate stratum of CbH
Mus musculus (genes given as human orthologs), Harmonizome dataset Allen Brain Atlas Adult Mouse Brain Tissue Gene Expression Profiles

Set type: tissue
Association: gene-tissue associations by differential expression of gene across tissues
Measurement: gene expression by in situ hybridization

High expression (617):
TAF7L, ABCB10, ANKRD22, GPR39, RAD23A, PKLR, AGTR2, MOCOS, NUP37, SLC10A1, ESRRB, DGLUCY, RAD21, HAS1, SMC1A, PDE6H, N4BP3, ESRRG, SPRY4, ATF1, TTC39B, SPOP, BRME1, ASXL1, FAM91A1,
RHOT1, CDK8, MSANTD4, DNAAF19, TDRP, NOPCHAP1, ERBIN, NR0B2, LOC100132146, BPHL, NOP10, FGF18, CNTFR, RFT1, ZNF585A, OOSP2, INO80C, TMEM184C, TRIM14, ST8SIA1, ZFP62, CIMIP4, VWC2, NPRL3, FAM78A,
WDR59, STK24, TIMM8A, WDR36, C6orf47, XPO4, PDCD10, RCBTB1, NUP153, CEP295, RFTN2, OGDHL, HCFC1R1, COG7, CHST2, CATSPER2, SIAE, PBX1, SLC36A1, DOCK9, BPIFB2, PIDD1, MAP7D1, RIIAD1, MARK1,
LRRC1, UNC13D, TSNAXIP1, UACA, PROX2, F5, RHOQ, CFAP263, NDUFB6, LRFN4, FBXO40, MECR, CNOT11, PNPLA3, HEATR5B, LTBP3, RHPN2, DBI, DDX1, CHGB, LRIF1, HINFP, IGF2R, UFM1, PCK1,
ARG2, ACYP2, RUVBL1, ITGB1BP2, YIF1A, F9, ACSL6, TPCN1, CHP2, DDX17, NKAPL, TXN, VEGFC, ATP1A4, SERPINA9, SLC6A17, CHCHD7, C14orf39, SEC14L3, HECTD1, BOLA3, PALS1, CYP4A11, ARL13A, MRM1,
NDUFB3, LRIG2, GP2, CYB561A3, PES1, ANKS1A, VEGFD, ANKRD53, PRKAG1, C5orf47, MRPL34, HAS3, VAX2, TREML2, CCDC14, MPP7, SLC31A1, VPS9D1, UBTD1, ABCG1, ELOVL5, FGF1, RENBP, CPEB3, FCMR,
CNOT2, METTL16, KAZALD1, ADAMTS4, FRAT2, HCCS, OR1M1, ABCC10, PDHX, FITM2, PGM3, TAF1C, TRIM45, PAN2, BANF1, H1-0, IFT20, TNFSF13B, TMEM230, CLDN14, INHBB, PABPC1L, TTF2, TMEM256, MRPS18A,
ST3GAL6, ELOVL7, NXPH4, ADCK2, CCR1, MMP20, GOLIM4, SLC25A46, TEN1, NCAPD2, PTGFR, LAMTOR3, SELENOI, SAT1, PLAAT1, BNC2, AP5S1, ACOX2, COQ10A, TMEM127, IL12RB2, CCR7, NOL8, PLEKHO1, FUNDC2,
PDE12, PRR15, APOL2, FKBP7, LRRC10B, TMEM202, MGAT3, TRIM17, FHAD1, RAI2, MRPL3, STMN2, GLTPD2, LRRC59, CLIC3, MOB1B, PLEKHG6, KCNC1, SERPINI2, SPACA9, ADGRA3, MIGA1, CD2AP, SH2B1, THNSL1,
CABYR, VEGFA, CADM3, PLCH2, ZCWPW2, SAXO6, TRMT2B, ATN1, CEP43, SPIRE2, KIFC3, MPP3, PHACTR3, GFER, C8B, SLC16A8, ZBTB26, ITGB3BP, PABIR1, CCNI, SMAD7, DIDO1, STK35, HSD17B12, PITRM1,
RRP1B, ARFIP1, CD37, ASTN2, HHEX, RILP, ACADSB, MON1A, ARMH4, HIGD1B, NEK4, KCNJ10, CCPG1, PIEZO1, GBF1, COMMD7, TCHP, ST3GAL2, S1PR2, DELE1, KCNG4, CARD9, ZFTRAF1, GBGT1, PCDHB11,
CROT, LRRC18, RNF34, GSKIP, MPC2, BLNK, SLC16A1, PVALB, UBE2C, VIPAS39, B9D1, ERBB3, EFCAB14, APPL2, RRAGB, FMC1, RNF146, PC, H2AJ, DUSP5, SNRNP25, STK36, TULP1, CCL20, PHACTR4,
ESAM, TRAF3IP3, STEAP4, PCDHGB5, PADI3, TMEM151B, DOK1, CABLES2, COL18A1, MAX, CHN2, RINT1, CCDC126, GIT2, GRSF1, MMP24, ODF2, TBC1D9, CERK, NABP1, ZDHHC3, NREP, LYPLA1, S100A14, IFFO1,
NDUFA3, NMNAT1, CHERP, S100A1, TMEM91, INPP5B, CEP295NL, MAP7, CLCA4, RBAK, CFD, DRC5, CDK12, ANKRD34B, C1orf116, TNFSF12, HADHB, INPP5E, PEDS1, FNBP1, BHLHA9, RHBG, DOK3, PRMT3, SNORC,
KLF3, DPF3, MFAP3L, NOG, TCAP, PMM2, CWF19L2, KNDC1, ACOT13, GPX4, HMBOX1, KANK4, GANC, CCDC85B, CBLN1, PTRH1, VGLL3, PITPNM1, FNDC8, CHD7, RPS6KA1, FABP2, B3GNT4, MRPL17, RPGRIP1,
FOXF1, ARRB1, GAS2, CKM, CSAD, PPP2R5B, SIRT2, TGFBRAP1, PCF11, PPP2R2D, PPP1R14B, CABP7, POLR1E, OFD1, GP1BA, ACOT2, ASPH, SALL2, GPR119, STK11, CORO2B, MTCH2, CA7, PYCR1, NECTIN4,
TTLL5, NFE2, DMC1, TPRA1, SNRK, FAM161B, CFAP107, DIP2A, C3orf62, ZFP36L1, F2RL3, EPHA2, TSEN54, CTNNBIP1, PCOLCE2, CCDC120, MYOM2, GRIN2C, DNAJC12, POU4F2, ASTE1, RNF19A, ENPEP, NOM1, IL12B,
NEUROD1, DNM3, STARD9, LIAT1, HMGXB4, MEDAG, H4C16, ITPRIPL2, COG6, MAD2L1BP, ST8SIA2, ZBBX, PLA2G4E, PRMT9, PLA2G7, CEP76, CAPN2, KYAT3, PHLDB1, ADGRF3, UGGT1, DVL2, THAP12, FBXO24, ACTR6,
SPMIP3, TMEM94, HHATL, OTC, PSPC1, ANAPC11, SLC25A13, KCNJ11, IL17RE, EXPH5, TXLNA, PCDHGB2, AOC2, CACNG7, ABLIM1, THSD7A, XAB2, BNIP5, MTCL1, NDUFA1, PELP1, APOO, PREB, NIPAL1, NIT1,
TTC23, PIGM, SPATC1, LRRC20, EIF3J, ZBTB44, MFAP4, CRB2, RRN3, ZNF12, RNF112, DPYSL3, EMC7, PSTK, GLP2R, OR8I2, MFRP, ANKRD9, OARD1, SELENOP, PID1, CDH15, SUN3, CAD, SRGAP2,
ITGB2, GRID2, TSEN15, WARS1, SACM1L, KCNK6, VGLL1, ZCCHC2, DDA1, IFNB1, C1orf21, COQ6, XYLB, OLFM4, ZNF8, CYTH1, TIGAR, OTOG, RIBC1, TDP2, WTAP, ESRP2, ASPRV1, CDKN2AIP, TMBIM1,
RASGRP4, PACSIN2, CD164L2, SYNE1, YIPF6, FOXP3, TRIM71, JPT2, SOS1, PRKAA1, GLUL, COX6B2, PNPLA7, FADS6, GNPDA1, CPM, TCAIM, ZNF687, SPRY3, RAB38, PAXBP1, POLR3GL, SPRR3, LOC101928991, HSD17B1,
SPATA22, STX8, CALN1, SKA2, GOLPH3, NUMB, TRAK1, SLC7A8, GID8, RAP1GAP2, ZIC2, ALS2, DHRS13, AP5Z1, STEAP2, PTCD3, ZNF219, RGS13, MZT1, FBXL9P, TOMM40L, DTNA, ZKSCAN8, MS4A1, KRT222,
SERPINF1, MED20, GPR68, CGRRF1, TATDN3, ATP2B3, PPP1R18, EPN3, ZNF354C, SLC25A33, SLC4A5, AQP1, QRSL1, USP36, CDC42BPA, DMRTC2, PTCHD4, ECHS1, EFS, CBLN3, KLHL38, HOXD8, FBXL15, NR6A1, LRRC8A,
PAGR1, ZNF397, TRIM47, BRD10, OR4E2, PPIG, PTPRC, SAXO2, HELQ, GTPBP8, BOD1L1, ARHGEF19, SLC38A1, MARVELD3, GARIN1B, NLRP10, GSPT1

Low expression (615):
BDNF, SLC44A3, TGFB1I1, PDE4B, IL36R, KCNA5, RXFP3, FANCL, MYOCD, IGSF1, ABCB7, CD300LD, P2RY12, SFRP4, GNG2, SSPN, CNGA4, KEL, TLR9, ANO2, VPS11, TRPC4, CASD1, DMWD, CDH13,
ATF7, SCN3B, LRRC10, CNTN5, ALDOB, EPCAM, PGAP1, LRATD1, PCDH18, STX1A, RNASE2, CERS5, SLPI, YY1, NPY1R, PCDHA1, CDC25C, BRINP3, ARHGAP4, GALNT14, RASGRP2, CD180, RPS27L, CWH43, SINHCAF,
VKORC1, HMBS, OTULINL, CD163, GFRA3, GRM7, HTR1A, PMS1, TNFSF13, CRABP2, S100A6, AARSD1, UTP4, CISH, AP2A2, NPHP1, SENP7, FOXA1, VWA5A, RNASE9, NCK2, CHAC1, TLR2, FOSL2, RFC3,
ITGA11, C1S, NPY, HSF2, UGT2B17, KCNQ5, TRPV1, PPP6C, COMMD10, FXYD7, LGALS12, CENPM, CCDC15, SMAD5, BORCS5, CACNA1E, AHRR, PCDHA9, CNTNAP3, CCN3, KCNK2, PAXX, PTPRH, TTC14, DCAF7,
LCTL, EDN2, ZNF250, OPRM1, THNSL2, LRTM1, PYGM, DSC2, NUP58, SLC26A5, MED1, FHL5, NFKB2, PRRC2B, CD19, FZD2, SEMA5A, SLC35F5, PTPN1, LHFPL2, LSM12, GP1BB, NHERF4, DKK3, SYNPR,
S100A10, KIF15, PRKAR2B, CDC14A, EIF4ENIF1, UBE2K, NADSYN1, SPACA3, PEX12, SPIDR, TRIM27, MSLN, SEMA3D, PCDHA5, WFDC9, PPP1R14C, SAG, GABRA4, ARL6, AVPR1A, CALHM5, PLEKHM1, CDRT4, HNMT, SEC61B,
LAT2, RNF183, ATOH8, CBLN2, ZNRF1, ASB15, EPB41L4B, FMO1, SNAI3, TENT2, KAT8, SUPT6H, NME3, SUSD2, IL1RAPL1, TGFB1, MSR1, PDE1A, DLX6, RNF151, FCGR2B, RPL3L, CSN3, ILKAP, ARHGDIA,
PRG2, GPER1, EGR1, DDX39B, CHAC2, SPCS2, PCDHA3, ZMYM3, ENTPD1, SLC8A1, LRRC42, SHISA9, TRIM39, RAB17, OR13C8, BCL11B, SRSF3, TIMP2, B3GALNT1, GABPA, ADCY6, CNIH3, SH3PXD2B, OBP2B, NTSR1,
BCL11A, KRT17, HERC1, SPAG11B, CA3, FAH, CHMP6, ERC2, PTRH2, LMAN1L, ARPC3, OR51F2, LINGO2, GADL1, LPL, LRATD2, SREBF2, MEGF6, KCNJ2, CCDC83, TMEM79, EEF1B2, MIOS, LIX1, RALBP1,
RMDN2, DMTF1, MOSPD3, ATG9B, SLC33A2, ERP44, CHSY1, ALKBH3, CHMP2A, HYAL1, POLD1, NYX, TMPRSS7, BCL3, CRYL1, ACP2, GALNTL6, UNC13A, FBXL6, PDLIM7, SRMS, ZDHHC2, VN1R4, PLB1, ALDH3B1,
C2CD4A, CARTPT, DSG4, TMEM40, DISP3, LSM6, LZTS3, AWAT2, ANPEP, SELP, NPAS1, PRKACB, MBD3L1, N4BP1, MAP1S, GTF3A, IRGC, FCRL5, CNN2, CHRNA2, COL25A1, F2RL2, AFF4, BRCA2, GPRASP3,
PFN4, PARVG, HPDL, SBF2, OCIAD2, GJB4, CXADR, LY6H, MYO3B, TIPE3, CHUK, SP4, PTGS1, MICU2, KLK5, SPRED3, MBL2, NCOA5, PTP4A3, INPPL1, CNGB3, USP19, PLPP2, IFT27, VDR,
PTPRT, ARF3, XIRP2, CPNE4, GPR85, XRCC3, SEMA3C, HTATIP2, ATP8A1, VSIR, CHRM4, POLR1G, EPN2, BET1, HNRNPD, PTH2R, VAMP5, CBX5, CNTN4, C19orf53, USP11, PLEKHA3, ADCYAP1, AFM, TRA2B,
TSEN34, AQP8, LYPD6, HTR2A, ADCY4, NECTIN3, LRIT2, GPR19, RBBP9, PPP1R1A, CDH11, NDC1, CWC15, DDB2, BTBD16, SLC35F2, PTX3, RAB3B, TMLHE, CD1D, SLC50A1, SSR2, IFT74, TWIST2, ASNSD1,
SNCAIP, JCAD, EGFL7, CLCC1, CIMAP1A, ABCB11, IL1R2, CD79B, CXCL2, AHCTF1, SNCA, CHD1L, DONSON, DGKB, IGDCC3, MSL3, MBOAT7, KDM5A, MAGOHB, CRNKL1, PPP1CA, PSMB8, DPF1, MMP16, TRAK2,
NKAPD1, GNB1L, HAND1, CDC14B, ABCC12, LRRC25, SRD5A1, SOX12, CADM1, AGR2, CAPZA3, PSD, GJB3, VIP, OR6N1, SMARCA4, VPS13C, BMP10, ENC1, PCDHGA11, EBI3, ICA1L, LYPD3, UBQLN2, TUT1,
PTPRN, P2RY10, REST, LCN6, LRRC45, PSME1, MYCBPAP, FREM2, FBXO25, TMTC4, IL21, DPEP2, KAT7, TMC1, PSAPL1, ADH5, ZMYND15, SRPX, PCDHA10, CYP4F22, TXNDC17, C12orf57, SAMSN1, MRPL50, TCTN3,
SATB1, CYB5A, SLC16A3, IRF8, ZFP36, RNF186, IKZF4, MYO1G, SERPINA1, CDO1, PLGRKT, SIGLEC10, CHRNA5, DDR2, CSN2, MARVELD1, DOC2A, PYY, HELT, TRHR, RCC1L, DAPK1, ART5, THBS3, FNDC3A,
SETD1A, F10, SEMA4F, MIOX, NCAPG, COL6A2, SYN2, BRD3, ATP1B4, NAA16, ZMYM5, TAC3, RDH10, PAMR1, PPP1R9A, CLEC4G, OPN1LW, SLX9, VGF, CCNE2, MTIF2, ARPC1B, PODNL1, WDR74, BSPRY,
CMBL, PNRC1, MCFD2, RNF138, KEAP1, CACNA2D1, DBR1, SIDT1, ZFR2, HEPHL1, KCNH3, SLC13A5, TEX36, GOLGA7, KCNIP1, CMTR1, C18ORF21, ZDBF2, TMEM45B, BPIFB4, ABI2, WNT8A, NFRKB, TPM3, ARVCF,
CAMK2A, BAIAP3, CAPN13, CD80, CEP170, RPAP3, TMEM50A, C1D, PCDHA12, GCH1, FBXL16, MYOT, ASTN1, GPD2, LMO1, TMEFF2, CRYBB1, CHSY3, LMLN, SLC35A1, RPL30, CRH, SLC16A10, ACTN1, RTL1,
FBXO45, PCDHA11, MTARC2, LYPD1, CDH4, TACR1, SLC14A2, IGF1, DPAGT1, GPS1, B4GALT3, GRP, KCTD4, DTYMK, NR5A1, GDPD3, ARHGAP19, MARCKSL1, SNU13, JPT1, L1CAM, USP21, CACNA1B, KCNT2, NTF3,
HPCA, ARPC1A, RPS25, CYB561D2, GALNS, SLC25A32, LIMS2, SAA2-SAA4, CAV2, CHRM1, DCC, RNF111, HPX, TOP2A, EMILIN2, GABRA2, RTL5, NOXA1, GMPR, PFDN5, CRTAC1, PLAUR, SFT2D1, HNRNPAB, GABRB3,
BAK1, IL1RN, OLFM2, NUP205, ERP27, RHAG, FGA, GSTO2, USP12, CAPS2, SPATA16, PRKAG2, NRP1, AURKA, ANKRD61, DYNLL1, TBC1D14, FERMT2, CLEC10A, FUCA2, ARNT2, DCP1B, ACP7, SLF2, LRFN3,
IST1, GALR2, UBE2E3, ABCG2, MACIR, MICOS10, CASP2, COPZ2, FLRT1, LRFN5, PCDH19, MTMR10, PLAC8, LCT, PRND
